ISG15-protein conjugation (GO:0032020)
Homo sapiens, miEAA, GO Annotations indirect mature

microRNAs (9):
- hsa-miR-1-3p
- hsa-miR-146a-5p
- hsa-miR-149-5p
- hsa-miR-186-5p
- hsa-miR-26b-5p
- hsa-miR-3529-3p
- hsa-miR-455-5p
- hsa-miR-5692a
- hsa-miR-6507-5p
